Gene set: TG(14:1(9Z)/20:2n6/22:4(7Z,10Z,13Z,16Z))
Species: Homo sapiens
Database: Harmonizome dataset HMDB Metabolites of Enzymes
Link: http://www.hmdb.ca/metabolites/HMDB48129
Set type: metabolite
Association: protein-metabolite associations by manual literature curation
Measurement: association by literature curation

Genes (34):
- APOA1 (apolipoprotein A1)
- APOA4 (apolipoprotein A4)
- APOA5 (apolipoprotein A5)
- APOB (apolipoprotein B)
- APOC3 (apolipoprotein C3)
- APOE (apolipoprotein E)
- CD36 (CD36 molecule (CD36 blood group))
- CEL (carboxyl ester lipase)
- CES1 (carboxylesterase 1)
- CETP (cholesteryl ester transfer protein)
- CPT1A (carnitine palmitoyltransferase 1A)
- CPT1B (carnitine palmitoyltransferase 1B)
- CPT2 (carnitine palmitoyltransferase 2)
- DGAT1 (diacylglycerol O-acyltransferase 1)
- DGAT2 (diacylglycerol O-acyltransferase 2)
- LIPA (lipase A, lysosomal acid type)
- LIPC (lipase C, hepatic type)
- LIPE (lipase E, hormone sensitive type)
- LIPF (lipase F, gastric type)
- LIPG (lipase G, endothelial type)
- LPL (lipoprotein lipase)
- MGLL (monoglyceride lipase)
- MOGAT1 (monoacylglycerol O-acyltransferase 1)
- MOGAT2 (monoacylglycerol O-acyltransferase 2)
- MOGAT3 (monoacylglycerol O-acyltransferase 3)
- MTTP (microsomal triglyceride transfer protein)
- P4HB (prolyl 4-hydroxylase subunit beta)
- PLB1 (phospholipase B1)
- PNLIP (pancreatic lipase)
- PNLIPRP1 (pancreatic lipase related protein 1)
- PNLIPRP2 (pancreatic lipase related protein 2 (gene/pseudogene))
- PNPLA3 (patatin like domain 3, 1-acylglycerol-3-phosphate O-acyltransferase)
- PNPLA4 (patatin like domain 4, phospholipase and triacylglycerol lipase)
- SLC27A1 (solute carrier family 27 member 1)
